Cell type: plasma cell, bone marrow
Species: Homo sapiens
Database: Human Reference Atlas ASCT+B tables
Located in: Bone marrow
Organ: bone marrow
References: https://doi.org/10.1073/pnas.172384399

Gene markers (9):
- TNFRSF17 (TNF receptor superfamily member 17)
- SEC11C (SEC11 homolog C, signal peptidase complex subunit)
- MZB1 (marginal zone B and B1 cell specific protein)
- IGHA1 (immunoglobulin heavy constant alpha 1)
- IGKC (immunoglobulin kappa constant)
- SDC1 (syndecan 1)
- IGHE (immunoglobulin heavy constant epsilon)
- IGHG1 (immunoglobulin heavy constant gamma 1 (G1m marker))
- DERL3 (derlin 3)

Protein markers (7):
CD138+, CD19-, CD21-, CD24-, CD27hi, CD38hi, IgD-
